# ionotropic taste receptor activity

Organism: Drosophila melanogaster
Source: Gene Ontology annotations
Aspect: molecular function
Evidence codes: IMP mutant phenotype

Enables the transmembrane transfer of an ion by a channel that opens when a soluble compound has been bound by the channel complex or one of its constituent parts.

Genes annotated directly (5):
- Ir56d (Ionotropic receptor 56d): enables, IMP (part of detection of chemical stimulus involved in sensory perception of taste; part of proboscis extension reflex) PMID:37202372
- Gr33a (Gustatory receptor 33a): enables, IMP (part of detection of chemical stimulus involved in sensory perception of bitter taste; part of response to toxic substance) PMID:37202372
- Gr32a (Gustatory receptor 32a): enables, IMP (part of detection of chemical stimulus involved in sensory perception of bitter taste; part of response to toxic substance) PMID:37202372
- Gr64d (Gustatory receptor 64d): enables, IMP (part of detection of chemical stimulus involved in sensory perception of taste; part of proboscis extension reflex) PMID:37202372
- Gr66a (Gustatory receptor 66a): enables, IMP (part of detection of chemical stimulus involved in sensory perception of bitter taste; part of response to toxic substance) PMID:37202372

Further genes annotated to more specific terms (10):
- Gr43a (Gustatory receptor 43a)
- Gr59c (Gustatory receptor 59c)
- Gr5a (Gustatory receptor 5a)
- Gr61a (Gustatory receptor 61a)
- Gr64a (Gustatory receptor 64a)
- Gr64b (Gustatory receptor 64b)
- Gr64c (Gustatory receptor 64c)
- Gr64e (Gustatory receptor 64e)
- Gr64f (Gustatory receptor 64f)
- Ir76b (Ionotropic receptor 76b)

Identifier: GO:0170021
Parent terms: is a taste receptor activity; is a ligand-gated monoatomic ion channel activity
Child terms with annotated genes: ionotropic salty taste receptor activity (1); ionotropic bitter taste receptor activity (1); ionotropic sweet taste receptor activity (10)
